Disease: bile duct adenocarcinoma
Species: Homo sapiens
Database: Rat Genome Database disease ontology annotations
Description: A bile duct carcinoma that derives from epithelial cells of glandular origin.
Identifier: DOID:4896
Parent terms: is a adenocarcinoma; is a bile duct carcinoma
Child terms with annotated genes: extrahepatic bile duct adenocarcinoma (4); cholangiocarcinoma (2430)
Further genes annotated only to more specific terms: 2429
Evidence codes: IEP expression pattern

Genes annotated directly (1):
- SLC7A5 (solute carrier family 7 member 5): disease progression, IEP PMID:24131658
